Relations of Homo sapiens SLFN11 in curated interaction databases, through Pathway Commons

SLFN11 interacts with AATF (BioGRID) [PMID 33536335]; ABCC10 (BioGRID) [PMID 33536335]; ABT1 (BioGRID) [PMID 33536335]; ACTG1 (BioGRID) [PMID 33536335]; ACTL6A (BioGRID) [PMID 33863777]; ACTR3 (BioGRID) [PMID 33536335]; ANP32A (BioGRID) [PMID 33863777]; ANP32B (BioGRID) [PMID 33863777]; ANXA2 (BioGRID) [PMID 33863777]; AP3B1 (BioGRID) [PMID 33863777]; APC (BioGRID) [PMID 33536335]; ARMC5 (BioGRID) [PMID 35687106]; BAP1 (BioGRID) [PMID 35446349]; BARD1 (BioGRID) [PMID 22990118]; BDP1 (BioGRID) [PMID 33536335]; BPTF (BioGRID) [PMID 33536335]; BRCA1 (BioGRID) [PMID 33536335]; BRD1 (BioGRID) [PMID 31753913]; C9orf78 (BioGRID) [PMID 35241646]; CASP9 (BioGRID) [PMID 33536335]; CBX3 (BioGRID) [PMID 34079125]; CCAR1 (BioGRID) [PMID 33536335]; CCNA2 (BioGRID) [PMID 33536335]; CCNF (BioGRID) [PMID 36114006]; CCPG1 (BioGRID) [PMID 33536335].
SLFN11 interacts with CCT2 (BioGRID) [PMID 33863777]; CCT3 (BioGRID) [PMID 33863777]; CCT4 (BioGRID) [PMID 33863777]; CCT5 (BioGRID) [PMID 33863777]; CCT6A (BioGRID) [PMID 33863777]; CCT7 (BioGRID) [PMID 33863777]; CCT8 (BioGRID) [PMID 33863777]; CDC5L (BioGRID) [PMID 33536335]; CEBPZ (BioGRID) [PMID 33536335]; CENPA (BioGRID) [PMID 33536335]; CENPF (BioGRID) [PMID 33536335]; CENPI (BioGRID) [PMID 33536335]; CENPV (BioGRID) [PMID 33536335]; CEP43 (IntAct/BioGRID) [PMID 26638075]; CHD1 (BioGRID) [PMID 33536335]; CHD3 (BioGRID) [PMID 33536335]; CIAO1 (IntAct) [PMID 17353931]; CIAO2B (BioGRID) [PMID 23891004]; CKAP4 (BioGRID) [PMID 33536335, 33863777]; CKS1B (BioGRID) [PMID 33536335]; COL27A1 (BioGRID) [PMID 33536335]; CPSF1 (BioGRID) [PMID 33863777]; CTBP2 (BioGRID) [PMID 30585266]; CTIF (BioGRID) [PMID 33536335]; CUL3 (BioGRID) [PMID 35563538].
SLFN11 interacts with CWC25 (BioGRID) [PMID 33536335]; DBT (BioGRID) [PMID 33863777]; DDB1 (BioGRID) [PMID 33536335]; DDX31 (BioGRID) [PMID 33536335]; DDX39B (BioGRID) [PMID 33536335, 33863777]; DDX3X (BioGRID) [PMID 33536335]; DDX41 (BioGRID) [PMID 33536335]; DDX42 (BioGRID) [PMID 33536335]; DDX50 (BioGRID) [PMID 33536335]; DDX54 (BioGRID) [PMID 33536335]; DDX55 (BioGRID) [PMID 33536335]; DDX56 (BioGRID) [PMID 33536335]; DDX6 (BioGRID) [PMID 33536335]; DHX15 (BioGRID) [PMID 33536335]; DHX29 (BioGRID) [PMID 33536335]; DHX34 (BioGRID) [PMID 33536335]; DHX36 (BioGRID) [PMID 33536335]; DHX37 (BioGRID) [PMID 33536335]; DHX57 (BioGRID) [PMID 33536335]; DHX58 (BioGRID) [PMID 33536335]; DHX8 (BioGRID) [PMID 33536335]; DHX9 (BioGRID) [PMID 33536335]; DKC1 (BioGRID) [PMID 33536335]; DNA2 (BioGRID) [PMID 33536335]; DNAJA1 (BioGRID) [PMID 33536335].
SLFN11 interacts with DNAJB7 (BioGRID) [PMID 33536335]; DNAJC11 (BioGRID) [PMID 33536335]; DNMT3A (BioGRID) [PMID 33536335]; ECT2 (BioGRID) [PMID 22990118]; EEF2K (BioGRID) [PMID 33536335]; EGFR (BioGRID) [PMID 24797263]; EIF2A (BioGRID) [PMID 33536335]; EIF3A (BioGRID) [PMID 33863777]; EIF3B (BioGRID) [PMID 33536335, 33863777]; EIF3C (BioGRID) [PMID 33863777]; EIF3D (BioGRID) [PMID 33863777]; EIF3E (BioGRID) [PMID 33863777]; EIF3F (BioGRID) [PMID 33863777]; EIF3H (BioGRID) [PMID 33863777]; EIF3L (BioGRID) [PMID 33863777]; EIF3M (BioGRID) [PMID 33863777]; EIF4B (BioGRID) [PMID 33863777]; EIF4G1 (BioGRID) [PMID 33863777]; EIF5B (BioGRID) [PMID 33536335]; EIF6 (BioGRID) [PMID 33536335]; ESR2 (BioGRID) [PMID 29509190]; FAN1 (BioGRID) [PMID 33536335]; FAU (BioGRID) [PMID 33536335]; FILIP1 (BioGRID) [PMID 33536335]; FLII (BioGRID) [PMID 33536335].
SLFN11 interacts with FLNA (BioGRID) [PMID 33536335]; FLNB (BioGRID) [PMID 33536335]; FTSJ3 (BioGRID) [PMID 33536335]; G3BP1 (IntAct) [PMID 34901782]; GATA6 (BioGRID) [PMID 33536335]; GPC1 (BioGRID) [PMID 33536335]; GTF2F1 (BioGRID) [PMID 33536335]; GTF2H1 (BioGRID) [PMID 33536335]; GTF3C1 (BioGRID) [PMID 33536335]; H1-3 (BioGRID) [PMID 33536335]; H1-4 (BioGRID) [PMID 33536335]; H1-5 (BioGRID) [PMID 33536335]; H1-6 (BioGRID) [PMID 33863777]; H2AC12 (BioGRID) [PMID 33536335]; H2AC18 (BioGRID) [PMID 33536335]; H2AC19 (BioGRID) [PMID 33536335]; H2AC20 (BioGRID) [PMID 33536335]; H2AC21 (BioGRID) [PMID 33863777]; H2AC6 (BioGRID) [PMID 33536335]; H2AC7 (BioGRID) [PMID 33536335]; H2AJ (BioGRID) [PMID 33536335]; H2AZ2 (BioGRID) [PMID 33536335, 33863777]; H2BC10 (BioGRID) [PMID 33536335, 34079125]; H2BC12L (BioGRID) [PMID 33536335]; H2BC13 (BioGRID) [PMID 33536335].
SLFN11 interacts with H2BC14 (BioGRID) [PMID 33536335]; H2BC4 (BioGRID) [PMID 33536335, 34079125]; H2BC5 (BioGRID) [PMID 33536335]; H2BC6 (BioGRID) [PMID 33536335, 34079125]; H2BC7 (BioGRID) [PMID 33536335, 34079125]; H2BC8 (BioGRID) [PMID 33536335, 34079125]; H3C1 (BioGRID) [PMID 33536335, 33863777]; H3C10 (BioGRID) [PMID 33536335, 33863777]; H3C11 (BioGRID) [PMID 33536335, 33863777]; H3C12 (BioGRID) [PMID 33536335, 33863777]; H3C13 (BioGRID) [PMID 33536335]; H3C14 (BioGRID) [PMID 33536335]; H3C15 (BioGRID) [PMID 33536335]; H3C2 (BioGRID) [PMID 33536335, 33863777]; H3C3 (BioGRID) [PMID 33536335, 33863777]; H3C4 (BioGRID) [PMID 33536335, 33863777]; H3C6 (BioGRID) [PMID 33536335, 33863777]; H3C7 (BioGRID) [PMID 33536335, 33863777]; H3C8 (BioGRID) [PMID 33536335, 33863777]; H4C1 (BioGRID) [PMID 33536335]; H4C11 (BioGRID) [PMID 33536335]; H4C12 (BioGRID) [PMID 33536335]; H4C13 (BioGRID) [PMID 33536335]; H4C14 (BioGRID) [PMID 33536335]; H4C15 (BioGRID) [PMID 33536335].
SLFN11 interacts with H4C16 (BioGRID) [PMID 33536335]; H4C2 (BioGRID) [PMID 33536335]; H4C3 (BioGRID) [PMID 33536335]; H4C4 (BioGRID) [PMID 33536335]; H4C5 (BioGRID) [PMID 33536335]; H4C6 (BioGRID) [PMID 33536335]; H4C8 (BioGRID) [PMID 33536335]; H4C9 (BioGRID) [PMID 33536335]; HDAC1 (BioGRID) [PMID 33863777]; HDAC2 (BioGRID) [PMID 33863777]; HDLBP (BioGRID) [PMID 33863777]; HECTD4 (BioGRID) [PMID 33536335]; HECW1 (BioGRID) [PMID 33536335]; HELZ (BioGRID) [PMID 33536335]; HELZ2 (BioGRID) [PMID 33536335]; HERC2 (BioGRID) [PMID 33536335]; HES2 (BioGRID) [PMID 33536335]; HFM1 (BioGRID) [PMID 33536335]; HINFP (BioGRID) [PMID 33536335]; HMGA1 (BioGRID) [PMID 33536335]; HNRNPA1L2 (BioGRID) [PMID 33863777]; HNRNPA2B1 (BioGRID) [PMID 33536335]; HNRNPDL (BioGRID) [PMID 33536335]; HNRNPF (BioGRID) [PMID 33536335]; HNRNPH2 (BioGRID) [PMID 33536335].
SLFN11 interacts with HNRNPK (BioGRID) [PMID 33536335]; HNRNPL (BioGRID) [PMID 33536335]; HNRNPM (BioGRID) [PMID 33536335]; HNRNPR (BioGRID) [PMID 33536335]; HSP90AA1 (BioGRID) [PMID 22939624]; HSP90AB1 (IntAct) [PMID 22939624]; HSPA12A (BioGRID) [PMID 33536335]; HSPA5 (BioGRID) [PMID 33536335]; HSPA8 (BioGRID) [PMID 33536335]; HSPA9 (BioGRID) [PMID 33536335]; HSPD1 (BioGRID) [PMID 33536335]; IMP3 (BioGRID) [PMID 33536335]; INCENP (BioGRID) [PMID 33536335]; KDM2A (BioGRID) [PMID 33536335]; KDM5C (BioGRID) [PMID 33536335]; KDM6B (BioGRID) [PMID 30224337]; KDM8 (BioGRID) [PMID 33536335]; KGD4 (BioGRID) [PMID 33536335]; KIF14 (BioGRID) [PMID 33536335]; KPNA2 (BioGRID) [PMID 33536335]; KPNA7 (BioGRID) [PMID 33536335]; KPNB1 (BioGRID) [PMID 33536335]; LAMA5 (BioGRID) [PMID 33536335]; LDHB (BioGRID) [PMID 33863777]; LIG4 (BioGRID) [PMID 33536335].
SLFN11 interacts with LMNA (BioGRID) [PMID 33536335]; LMNB1 (BioGRID) [PMID 33536335]; LMNB2 (BioGRID) [PMID 33536335]; LTN1 (BioGRID) [PMID 33536335]; MAP1B (BioGRID) [PMID 33536335]; MCCC2 (BioGRID) [PMID 33863777]; MCM5 (BioGRID) [PMID 33536335]; MDH2 (BioGRID) [PMID 33863777]; MKI67 (BioGRID) [PMID 33536335]; MMS19 (BioGRID) [PMID 22678362]; MOV10 (BioGRID) [PMID 33536335]; MPHOSPH10 (BioGRID) [PMID 33536335]; MPRIP (BioGRID) [PMID 33863777]; MSH5 (BioGRID) [PMID 33536335]; MYH10 (BioGRID) [PMID 33863777]; MYH11 (BioGRID) [PMID 33863777]; MYH14 (BioGRID) [PMID 33536335, 33863777]; MYH2 (BioGRID) [PMID 33536335]; MYH7B (BioGRID) [PMID 33536335]; MYH9 (BioGRID) [PMID 33536335, 33863777]; MYL6 (BioGRID) [PMID 33863777]; MYL6B (BioGRID) [PMID 33863777]; MYO1C (BioGRID) [PMID 33863777]; MYO1D (BioGRID) [PMID 33863777]; NAA40 (BioGRID) [PMID 33916271].
SLFN11 interacts with NEUROG1 (BioGRID) [PMID 33536335]; NONO (BioGRID) [PMID 33863777]; NOP56 (BioGRID) [PMID 33536335]; NOTCH1 (IntAct/BioGRID) [PMID 23022380]; NPM1 (BioGRID) [PMID 33536335]; NR1D1 (BioGRID) [PMID 33536335]; NR3C1 (BioGRID) [PMID 31182584]; NSD1 (BioGRID) [PMID 33536335]; NUP107 (BioGRID) [PMID 33536335]; NUP133 (BioGRID) [PMID 33536335]; NUP153 (BioGRID) [PMID 33536335]; NUP155 (BioGRID) [PMID 33536335]; NUP160 (BioGRID) [PMID 33536335]; NUP205 (BioGRID) [PMID 33536335]; NUP210 (BioGRID) [PMID 33536335]; NUP214 (BioGRID) [PMID 33536335]; NUP35 (BioGRID) [PMID 33536335]; NUP42 (BioGRID) [PMID 33536335]; NUP43 (BioGRID) [PMID 33536335]; NUP50 (BioGRID) [PMID 34079125]; NUP85 (BioGRID) [PMID 33536335]; NUP88 (BioGRID) [PMID 33536335]; NUP93 (BioGRID) [PMID 33536335]; NUP98 (BioGRID) [PMID 33536335]; NUTM2F (IntAct) [PMID 35016035].
SLFN11 interacts with NXF1 (BioGRID) [PMID 33536335]; PALB2 (BioGRID) [PMID 33536335]; PARP1 (BioGRID) [PMID 33536335]; PARP14 (BioGRID) [PMID 33536335]; PARP16 (BioGRID) [PMID 33536335]; PDCD4 (BioGRID) [PMID 33536335, 33863777]; PDZRN3 (BioGRID) [PMID 33536335]; PHF2 (BioGRID) [PMID 33536335]; PHIP (BioGRID) [PMID 31753913]; PKM (BioGRID) [PMID 33863777]; PLD3 (BioGRID) [PMID 35007762]; PLEKHA4 (BioGRID) [PMID 31091453]; POLQ (BioGRID) [PMID 33536335]; POLR1A (BioGRID) [PMID 33536335]; POTEE (BioGRID) [PMID 33863777]; POTEF (BioGRID) [PMID 33863777]; PPIA (BioGRID) [PMID 33863777]; PPM1A (IntAct/BioGRID) [PMID 27880917]; PPM1E (IntAct/BioGRID) [PMID 27880917]; PPP1CA (BioGRID) [PMID 33863777]; PPP1R15A (IntAct) [PMID 29109149]; PPP2R1A (BioGRID) [PMID 33863777]; PPP2R5A (BioGRID) [PMID 33536335]; PRDX1 (BioGRID) [PMID 33863777]; PRDX4 (BioGRID) [PMID 33863777].
SLFN11 interacts with PRKCZ (BioGRID) [PMID 33536335]; PRKN (BioGRID) [PMID 35256949, 35509820]; PRPF4 (BioGRID) [PMID 33536335]; PSMD11 (BioGRID) [PMID 33536335]; PSPC1 (BioGRID) [PMID 33863777]; PTBP1 (BioGRID) [PMID 33536335]; RACK1 (BioGRID) [PMID 33863777]; RAD23B (BioGRID) [PMID 33863777]; RAD50 (BioGRID) [PMID 33536335]; RAI14 (BioGRID) [PMID 33863777]; RANBP2 (BioGRID) [PMID 33536335]; RARA (BioGRID) [PMID 33536335]; RB1CC1 (BioGRID) [PMID 34226595]; RBBP4 (BioGRID) [PMID 33863777]; RBBP6 (BioGRID) [PMID 33536335]; RBM10 (BioGRID) [PMID 33536335]; RBM19 (BioGRID) [PMID 33536335]; RFC1 (BioGRID) [PMID 33536335]; RFC2 (BioGRID) [PMID 33536335]; RIF1 (BioGRID) [PMID 33536335]; RIOX2 (BioGRID) [PMID 33536335]; RMND5A (BioGRID) [PMID 29911972]; RNF168 (BioGRID) [PMID 33536335]; RNF2 (BioGRID) [PMID 33536335]; RNF213 (BioGRID) [PMID 33536335].
SLFN11 interacts with RPA1 (BioGRID) [PMID 24332808]; RPA2 (BioGRID) [PMID 24332808]; RPA3 (BioGRID) [PMID 24332808]; RPAP1 (BioGRID) [PMID 17643375]; RPAP3 (BioGRID) [PMID 33536335]; RPL14 (BioGRID) [PMID 33536335]; RPL31 (BioGRID) [PMID 33536335]; RPL38 (BioGRID) [PMID 33536335]; RPS10 (BioGRID) [PMID 33863777]; RPS12 (BioGRID) [PMID 33536335]; RPS13 (BioGRID) [PMID 33536335]; RPS14 (BioGRID) [PMID 33536335]; RPS18 (BioGRID) [PMID 33536335]; RPS21 (BioGRID) [PMID 33536335]; RPS24 (BioGRID) [PMID 33536335]; RPS25 (BioGRID) [PMID 33536335]; RPS27A (BioGRID) [PMID 33863777]; RRN3 (BioGRID) [PMID 33536335]; RRP12 (BioGRID) [PMID 33536335]; RRP7A (BioGRID) [PMID 33536335]; RUVBL1 (BioGRID) [PMID 33536335, 33863777]; RUVBL2 (BioGRID) [PMID 33863777]; SCRT2 (BioGRID) [PMID 33536335]; SENP1 (BioGRID) [PMID 33536335]; SENP3 (BioGRID) [PMID 33536335].
SLFN11 interacts with SET (BioGRID) [PMID 33863777]; SETD2 (BioGRID) [PMID 33536335]; SETX (BioGRID) [PMID 33536335]; SF3A1 (BioGRID) [PMID 33863777]; SF3A2 (BioGRID) [PMID 33863777]; SF3A3 (BioGRID) [PMID 33863777]; SF3B1 (BioGRID) [PMID 33536335]; SFPQ (BioGRID) [PMID 33536335, 33863777]; SHMT2 (BioGRID) [PMID 33863777]; SIAH2 (BioGRID) [PMID 33536335]; SKIC2 (BioGRID) [PMID 33536335]; SMARCA1 (BioGRID) [PMID 33536335]; SMARCA2 (BioGRID) [PMID 33536335]; SMARCA4 (BioGRID) [PMID 33536335]; SMARCC2 (BioGRID) [PMID 33536335]; SMC1A (BioGRID) [PMID 33536335]; SNAPC5 (BioGRID) [PMID 33536335]; SND1 (BioGRID) [PMID 33863777]; SNRNP27 (BioGRID) [PMID 33536335]; SNRNP40 (BioGRID) [PMID 33536335]; SNRNP70 (BioGRID) [PMID 33863777]; SNRPA1 (BioGRID) [PMID 33863777]; SNRPE (BioGRID) [PMID 33536335]; SNRPF (BioGRID) [PMID 33536335]; SON (BioGRID) [PMID 33536335].
SLFN11 interacts with SOX2 (IntAct/BioGRID) [PMID 23667531]; SP2 (BioGRID) [PMID 33536335]; SPDYE4 (IntAct) [PMID 35016035]; SPECC1L (BioGRID) [PMID 33863777]; SPTAN1 (BioGRID) [PMID 33536335, 33863777]; SRRM2 (BioGRID) [PMID 33536335]; SRSF3 (BioGRID) [PMID 33863777]; SRSF7 (BioGRID) [PMID 33863777]; SRSF9 (BioGRID) [PMID 33863777]; STIP1 (BioGRID) [PMID 33863777]; SYNM (BioGRID) [PMID 33536335]; TBX4 (BioGRID) [PMID 33536335]; TCEA1 (BioGRID) [PMID 33536335]; TCERG1 (BioGRID) [PMID 33536335]; TCP1 (BioGRID) [PMID 33863777]; TEK (IntAct/BioGRID) [PMID 35384245]; TIAM1 (BioGRID) [PMID 33536335]; TMPO (BioGRID) [PMID 33536335]; TOE1 (BioGRID) [PMID 33863777]; TOP1MT (BioGRID) [PMID 33536335]; TOP2A (BioGRID) [PMID 33536335]; TOR1AIP1 (BioGRID) [PMID 33536335]; TP53BP1 (BioGRID) [PMID 33536335]; TPM1 (BioGRID) [PMID 33863777]; TPR (BioGRID) [PMID 33536335].
SLFN11 interacts with TRIM33 (BioGRID) [PMID 31753913]; TRIM66 (BioGRID) [PMID 31753913]; TRIP12 (BioGRID) [PMID 33536335]; TRMT11 (BioGRID) [PMID 33536335]; TRRAP (BioGRID) [PMID 33536335]; TUBA8 (BioGRID) [PMID 33536335]; TUBB (BioGRID) [PMID 33536335]; TUBB3 (BioGRID) [PMID 33863777]; TUBB4A (BioGRID) [PMID 33863777]; TUBB4B (BioGRID) [PMID 33536335]; TUBB6 (BioGRID) [PMID 33536335]; TUBD1 (BioGRID) [PMID 33536335]; UBA52 (BioGRID) [PMID 33863777]; UBB (BioGRID) [PMID 33863777]; UBC (BioGRID) [PMID 33863777]; USP39 (BioGRID) [PMID 33536335]; UTP14A (BioGRID) [PMID 33536335]; UTP14C (BioGRID) [PMID 33536335]; VCL (BioGRID) [PMID 33536335]; VCP (BioGRID) [PMID 33863777]; VCPIP1 (BioGRID) [PMID 33536335]; VIM (BioGRID) [PMID 33863777]; XPO5 (BioGRID) [PMID 33536335]; YES1 (BioGRID) [PMID 33863777]; YTHDC2 (BioGRID) [PMID 33536335].
SLFN11 interacts with YWHAE (BioGRID) [PMID 33863777]; YWHAG (BioGRID) [PMID 33863777]; YWHAQ (BioGRID) [PMID 33863777]; YWHAZ (BioGRID) [PMID 33863777]; ZBTB33 (BioGRID) [PMID 33536335]; ZNF91 (BioGRID) [PMID 33863777].